RNA-dependent DNA biosynthetic process
Homo sapiens, miEAA, miRPathDB GO Biological process mature

microRNAs (27):
hsa-miR-125b-1-3p, hsa-miR-1296-5p, hsa-miR-130a-3p, hsa-miR-135a-5p, hsa-miR-138-5p, hsa-miR-148a-3p, hsa-miR-150-3p, hsa-miR-151a-5p, hsa-miR-186-5p, hsa-miR-196b-3p, hsa-miR-218-5p, hsa-miR-221-3p, hsa-miR-222-3p, hsa-miR-331-3p, hsa-miR-34a-3p, hsa-miR-34a-5p, hsa-miR-378a-3p, hsa-miR-451a, hsa-miR-4641, hsa-miR-5003-5p, hsa-miR-505-5p, hsa-miR-550a-3p, hsa-miR-572, hsa-miR-625-3p, hsa-miR-6795-5p,
hsa-miR-6887-5p, hsa-miR-92a-3p
